GO term: 3'(2'),5'-bisphosphate nucleotidase activity
Species: Danio rerio
Database: Gene Ontology annotations
Description: Catalysis of the reaction: adenosine 3',5'-bisphosphate + H2O = adenosine 5'-phosphate + phosphate.
Identifier: GO:0008441
Synonyms: 3'(2'),5' bisphosphate nucleotidase activity
Parent terms: is a nucleotidase activity
Aspect: molecular function
Evidence codes: IEA electronic annotation

Genes annotated directly (1):
- bpnt1 (bisphosphate nucleotidase 1): enables, IEA
